Relations of Homo sapiens BORCS8 in curated interaction databases, through Pathway Commons

BORCS8 interacts with ADD3 (BioGRID) [PMID 33961781]; AGR2 (IntAct/BioGRID) [PMID 32296183]; ALMS1 (BioGRID) [PMID 33961781]; AMD1 (BioGRID) [PMID 33961781]; BLOC1S1 (BioGRID) [PMID 33961781]; BLOC1S2 (BioGRID) [PMID 33961781]; BLOC1S5 (BioGRID) [PMID 33961781]; BLTP2 (BioGRID) [PMID 33961781]; BLTP3A (BioGRID) [PMID 33961781]; BORCS5 (BioGRID) [PMID 33961781]; BORCS6 (IntAct/BioGRID) [PMID 26186194, 28514442, 33961781]; BORCS7 (BioGRID) [PMID 33961781]; BRCA2 (BioGRID) [PMID 33961781]; CTAG1A (IntAct/BioGRID) [PMID 32296183]; CTAG1B (IntAct/BioGRID) [PMID 32296183]; DTNBP1 (IntAct/BioGRID) [PMID 26186194, 28514442, 33961781]; EIF1AX (BioGRID) [PMID 33961781]; EXPH5 (BioGRID) [PMID 33961781]; GNB2 (BioGRID) [PMID 33961781]; IREB2 (BioGRID) [PMID 33961781]; KXD1 (BioGRID) [PMID 33961781]; LAMTOR1 (BioGRID) [PMID 33961781]; LAMTOR5 (BioGRID) [PMID 33961781]; MESD (IntAct/BioGRID) [PMID 32296183]; MLF1 (BioGRID) [PMID 33961781].
BORCS8 interacts with NACC2 (BioGRID) [PMID 33961781]; P2RX5 (IntAct/BioGRID) [PMID 27107012]; RAB9A (IntAct/BioGRID) [PMID 29568061]; RAP1A (BioGRID) [PMID 33961781]; RBM14 (BioGRID) [PMID 33961781]; RIC8B (BioGRID) [PMID 33961781]; SH3PXD2B (BioGRID) [PMID 33961781]; SLK (BioGRID) [PMID 33961781]; SNAPIN (BioGRID) [PMID 33961781]; STK10 (BioGRID) [PMID 33961781]; TEX11 (IntAct/BioGRID) [PMID 16189514, 25416956, 27107012, 32296183]; TP73 (BioGRID) [PMID 33961781]; WDR54 (BioGRID) [PMID 33961781]; ZBTB20 (BioGRID) [PMID 33961781].
BORCS8 is in a complex with BLOC1S1 (IntAct/CORUM) [PMID 14681455, 25898167]; BLOC1S2 (IntAct/CORUM) [PMID 14681455, 25898167]; BORCS5 (IntAct/CORUM) [PMID 14681455, 25898167]; BORCS6 (IntAct/CORUM) [PMID 14681455, 25898167]; BORCS7 (IntAct/CORUM) [PMID 14681455, 25898167]; KXD1 (IntAct/CORUM) [PMID 14681455, 25898167]; SNAPIN (IntAct/CORUM) [PMID 14681455, 25898167].